positive regulation of growth hormone secretion
Bos taurus, Gene Ontology annotations

Any process that increases the frequency, rate or extent of the regulated release of growth hormone from a cell.

Identifier: GO:0060124
Parent terms: is a regulation of growth hormone secretion; is a positive regulation of peptide hormone secretion
Regulates: positively regulates growth hormone secretion
Aspect: biological process
Evidence codes: IBA biological aspect of ancestor; IMP mutant phenotype; ISS sequence or structural similarity

Genes annotated directly (4):
- ADCYAP1 (adenylate cyclase activating polypeptide 1): involved in, ISS
- GHRH (growth hormone releasing hormone): involved in, IMP PMID:19098253; IMP PMID:3131169
- GHRL (ghrelin and obestatin prepropeptide): involved in, IBA
- SELENOT (selenoprotein T): involved in, ISS
